Organism: Nakaseomyces glabratus CBS 138
Source: Candida Genome Database phenotype annotations

Genes whose perturbation gives this phenotype (1):
- CBF1 (Cbf1p): repressible, haploid, classical genetics, short spindles PMID:11438645

Phenotype: spindle morphology: abnormal
The size, shape, or appearance of the mitotic or meiotic spindle.
